Organism: Danio rerio
Source: FishEnrichr library Phenotype GeneRIF Predicted zscore
Set type: genes predicted for the term from their co-expression with genes already linked to it

Genes (91):
- foxc1a (forkhead box C1a)
- zeb1b (zinc finger E-box binding homeobox 1b)
- net1 (neuroepithelial cell transforming 1)
- zbtb16a (zinc finger and BTB domain containing 16a)
- ism1 (isthmin 1)
- meis3 (myeloid ecotropic viral integration site 3)
- fras1 (Fraser extracellular matrix complex subunit 1)
- hoxd4a (homeobox D4a)
- ajuba (ajuba LIM protein)
- amotl2a (angiomotin like 2a)
- fzd7a (frizzled class receptor 7a)
- rpl36 (ribosomal protein L36)
- fzd2 (frizzled class receptor 2)
- meis1b (Meis homeobox 1 b)
- wnt5b (wingless-type MMTV integration site family, member 5b)
- cav3 (caveolin 3)
- vclb (vinculin b)
- pdgfra (platelet-derived growth factor receptor, alpha polypeptide)
- sox9a (SRY-box transcription factor 9a)
- col1a1a (collagen, type I, alpha 1a)
- lamb1a (laminin subunit beta 1a)
- col4a6 (collagen, type IV, alpha 6)
- hmcn2 (hemicentin 2)
- igf2bp1 (insulin like growth factor 2 mRNA binding protein 1)
- hapln1a (hyaluronan and proteoglycan link protein 1a)
- neurog1 (neurogenin 1)
- gli2b (GLI family zinc finger 2b)
- serpinh1b (serpin peptidase inhibitor, clade H (heat shock protein 47), member 1b)
- gata5 (GATA binding protein 5)
- rpl22 (ribosomal protein L22)
- epha4a (eph receptor A4a)
- cxcl12b (C-X-C motif chemokine ligand 12b)
- prdm12b (PR domain containing 12b)
- col1a1b (collagen, type I, alpha 1b)
- yap1 (Yes1 associated transcriptional regulator)
- jam3b (junctional adhesion molecule 3b)
- col18a1a (collagen type XVIII alpha 1 chain a)
- smad1 (SMAD family member 1)
- fgfr2 (fibroblast growth factor receptor 2)
- naca (nascent polypeptide associated complex subunit alpha)
- pard6gb (par-6 family cell polarity regulator gamma b)
- unc45b (unc-45 myosin chaperone B)
- sulf1 (sulfatase 1)
- krt8 (keratin 8)
- myh10 (myosin, heavy chain 10, non-muscle)
- wls (Wnt ligand secretion mediator)
- dtnba (dystrobrevin, beta a)
- mmp2 (matrix metallopeptidase 2)
- notch3 (notch receptor 3)
- mmp15b (matrix metallopeptidase 15b)
- dusp6 (dual specificity phosphatase 6)
- cdh2 (cadherin 2, type 1, N-cadherin (neuronal))
- mdka (midkine a)
- tnnt2c (troponin T2c, cardiac)
- smyd1b (SET and MYND domain containing 1b)
- slit3 (slit homolog 3 (Drosophila))
- lum (lumican)
- creb3l2 (cAMP responsive element binding protein 3 like 2)
- tnnt3a (troponin T type 3a (skeletal, fast))
- znf503 (zinc finger protein 503)
- rock2a (rho-associated, coiled-coil containing protein kinase 2a)
- flncb (filamin C, gamma b (actin binding protein 280))
- lfng (LFNG O-fucosylpeptide 3-beta-N-acetylglucosaminyltransferase)
- smo (smoothened, frizzled class receptor)
- frem1b (Fras1 related extracellular matrix 1b)
- dld (deltaD)
- dla (deltaA)
- mmp14a (matrix metallopeptidase 14a (membrane-inserted))
- boc (BOC cell adhesion associated, oncogene regulated)
- pou3f2b (POU class 3 homeobox 2b)
- frem3 (Fras1 related extracellular matrix 3)
- ascl1a (achaete-scute family bHLH transcription factor 1a)
- alcama (activated leukocyte cell adhesion molecule a)
- ackr3b (atypical chemokine receptor 3b)
- gpc4 (glypican 4)
- lama5 (laminin subunit alpha 5)
- cdon (cell adhesion associated, oncogene regulated)
- sec31a (SEC31 homolog A, COPII coat complex component)
- gli2a (GLI family zinc finger 2a)
- smyhc1 (slow myosin heavy chain 1)
- ptch2 (patched 2)
- ephb4b (eph receptor B4b)
- adgra2 (adhesion G protein-coupled receptor A2)
- angptl2b (angiopoietin like 2b)
- col4a5 (collagen type IV alpha 5 chain)
- ephb4a (eph receptor B4a)
- foxc1b (forkhead box C1b)
- plod1a (procollagen-lysine, 2-oxoglutarate 5-dioxygenase 1a)
- cav1 (caveolin 1)
- sox11a (SRY-box transcription factor 11a)
- cdkn1ca (cyclin dependent kinase inhibitor 1Ca)

Gene set: endocardial cushion formation
